Luteolin
Homo sapiens, Harmonizome dataset CTD Gene-Chemical Interactions

A 3'-hydroxyflavonoid which is thought to play an important role in the human body as an antioxidant, a free radical scavenger, an agent in the prevention of inflammation, a promoter of carbohydrate metabolism, and an immune system modulator. (Chemical Entities of Biological Interest Ontology, CHEBI_15864)

Link: http://ctdbase.org/detail.go?type=chem&acc=D047311
Set type: chemical
Association: gene-chemical associations by manual literature curation
Measurement: association by literature curation

Genes (92):
- PTGS2 (prostaglandin-endoperoxide synthase 2)
- TP53I3 (tumor protein p53 inducible protein 3)
- ESR1 (estrogen receptor 1)
- MAPK10 (mitogen-activated protein kinase 10)
- CASP9 (caspase 9)
- JUN (Jun proto-oncogene, AP-1 transcription factor subunit)
- CASP8 (caspase 8)
- ESR2 (estrogen receptor 2)
- TOP1 (DNA topoisomerase I)
- NFKB1 (nuclear factor kappa B subunit 1)
- JUND (JunD proto-oncogene, AP-1 transcription factor subunit)
- CD40 (CD40 molecule)
- ICAM1 (intercellular adhesion molecule 1)
- IL6 (interleukin 6)
- IL17A (interleukin 17A)
- XIAP (X-linked inhibitor of apoptosis)
- CDKN1A (cyclin dependent kinase inhibitor 1A)
- GFAP (glial fibrillary acidic protein)
- CASP3 (caspase 3)
- TBK1 (TANK binding kinase 1)
- MAPK8 (mitogen-activated protein kinase 8)
- MMP1 (matrix metallopeptidase 1)
- ABCC2 (ATP binding cassette subfamily C member 2)
- TP73 (tumor protein p73)
- CYP3A4 (cytochrome P450 family 3 subfamily A member 4)
- GCLM (glutamate-cysteine ligase modifier subunit)
- ACTA2 (actin alpha 2, smooth muscle)
- CYP3A5 (cytochrome P450 family 3 subfamily A member 5)
- TNFAIP3 (TNF alpha induced protein 3)
- GADD45B (growth arrest and DNA damage inducible beta)
- GCLC (glutamate-cysteine ligase catalytic subunit)
- BIRC2 (baculoviral IAP repeat containing 2)
- FOS (Fos proto-oncogene, AP-1 transcription factor subunit)
- CHUK (component of inhibitor of nuclear factor kappa B kinase complex)
- JUNB (JunB proto-oncogene, AP-1 transcription factor subunit)
- EGF (epidermal growth factor)
- TP63 (tumor protein p63)
- IL1B (interleukin 1 beta)
- VEGFA (vascular endothelial growth factor A)
- SELE (selectin E)
- NFE2L2 (NFE2 like bZIP transcription factor 2)
- NOS2 (nitric oxide synthase 2)
- CASP1 (caspase 1)
- HIF1A (hypoxia inducible factor 1 subunit alpha)
- SLC16A1 (solute carrier family 16 member 1)
- ABCG2 (ATP binding cassette subfamily G member 2 (JR blood group))
- PYCARD (PYD and CARD domain containing)
- PKM (pyruvate kinase M1/2)
- PLK1 (polo like kinase 1)
- MAPK9 (mitogen-activated protein kinase 9)
- AHR (aryl hydrocarbon receptor)
- CYP2E1 (cytochrome P450 family 2 subfamily E member 1)
- AKT1 (AKT serine/threonine kinase 1)
- PARP1 (poly(ADP-ribose) polymerase 1)
- IL4 (interleukin 4)
- ABCC4 (ATP binding cassette subfamily C member 4 (PEL blood group))
- EGFR (epidermal growth factor receptor)
- STAT3 (signal transducer and activator of transcription 3)
- P2RX4 (purinergic receptor P2X 4)
- TNF (tumor necrosis factor)
- MAPK3 (mitogen-activated protein kinase 3)
- ABCC1 (ATP binding cassette subfamily C member 1 (ABCC1 blood group))
- IRF3 (interferon regulatory factor 3)
- NFKBIA (NFKB inhibitor alpha)
- VCAM1 (vascular cell adhesion molecule 1)
- SFN (stratifin)
- CASP7 (caspase 7)
- RELA (RELA proto-oncogene, NF-kB subunit)
- CYP1A1 (cytochrome P450 family 1 subfamily A member 1)
- CAT (catalase)
- BCL2 (BCL2 apoptosis regulator)
- MMP9 (matrix metallopeptidase 9)
- PTK2 (protein tyrosine kinase 2)
- CCNA2 (cyclin A2)
- FOSB (FosB proto-oncogene, AP-1 transcription factor subunit)
- IFNG (interferon gamma)
- IL10 (interleukin 10)
- CDKN1B (cyclin dependent kinase inhibitor 1B)
- BAX (BCL2 associated X, apoptosis regulator)
- TNFSF10 (TNF superfamily member 10)
- HMOX1 (heme oxygenase 1)
- GPX1 (glutathione peroxidase 1)
- IL5 (interleukin 5)
- CYP1B1 (cytochrome P450 family 1 subfamily B member 1)
- UGT1A3 (UDP glucuronosyltransferase family 1 member A3)
- CDK2 (cyclin dependent kinase 2)
- MAPK1 (mitogen-activated protein kinase 1)
- SOD1 (superoxide dismutase 1)
- NFKBIB (NFKB inhibitor beta)
- CCNB1 (cyclin B1)
- BCL2L1 (BCL2 like 1)
- CDK1 (cyclin dependent kinase 1)
